Gene list: Basophil Undefined Human
Species: Homo sapiens
Database: Enrichr library CellMarker 2024
Set type: marker genes of a cell type
Resource: http://bio-bigdata.hrbmu.edu.cn/CellMarker/

Genes (29):
- CCR2 (C-C motif chemokine receptor 2)
- TLR1 (toll like receptor 1)
- CEBPA (CCAAT enhancer binding protein alpha)
- LAMP1 (lysosome associated membrane protein 1)
- CD44 (CD44 molecule (IN blood group))
- CD22 (CD22 molecule)
- ICAM1 (intercellular adhesion molecule 1)
- GATA2 (GATA binding protein 2)
- IL5RA (interleukin 5 receptor subunit alpha)
- CD33 (CD33 molecule)
- PPP1R9B (protein phosphatase 1 regulatory subunit 9B)
- ENPP3 (ectonucleotide pyrophosphatase/phosphodiesterase 3)
- TLR4 (toll like receptor 4)
- CD63 (CD63 molecule)
- CD19 (CD19 molecule)
- C5AR1 (complement C5a receptor 1)
- IL3RA (interleukin 3 receptor subunit alpha)
- FCGR3A (Fc gamma receptor IIIa)
- CD38 (CD38 molecule)
- IL2RA (interleukin 2 receptor subunit alpha)
- CD40LG (CD40 ligand)
- TLR9 (toll like receptor 9)
- CD69 (CD69 molecule)
- CD9 (CD9 molecule)
- TLR6 (toll like receptor 6)
- TLR2 (toll like receptor 2)
- PTGDR2 (prostaglandin D2 receptor 2)
- CCR3 (C-C motif chemokine receptor 3)
- PTPRC (protein tyrosine phosphatase receptor type C)
